Organism: Rattus norvegicus
Source: Rat Genome Database disease ontology annotations
Evidence codes: ISO sequence orthology

Genes annotated directly (10):
- Drd4 (dopamine receptor D4): ISO PMID:18947481
- Myt1l (myelin transcription factor 1-like): ISO from ClinVar PMID:25741868
- Cltc (clathrin heavy chain): ISO from ClinVar
- Chd2 (chromodomain helicase DNA binding protein 2): ISO from ClinVar PMID:23708187
- Mast3 (microtubule associated serine/threonine kinase 3): ISO from ClinVar PMID:25741868
- Kat6b (lysine acetyltransferase 6B): ISO from ClinVar PMID:22077973
- Phip (PHIP subunit of CUL4-Ring ligase complex): ISO from ClinVar
- Cul4b (cullin 4B): ISO from ClinVar PMID:25741868
- Adnp (activity-dependent neuroprotector homeobox): ISO from ClinVar PMID:24531329
- Dscam (DS cell adhesion molecule): ISO from ClinVar

Disease: Nocturnal Enuresis
Involuntary discharge of URINE during sleep at night after expected age of completed development of urinary control.
Identifier: DOID:9004956
Synonyms: Bedwetting; Nighttime Urinary Incontinence
Parent terms: is a Enuresis
